# Neutrophil, Bladder, Bladder Cancer

Organism: Homo sapiens
Source: CellMarker 2.0
Tissue: Bladder
Condition: Bladder Cancer

Marker genes (1):
- CEACAM8 (CEA cell adhesion molecule 8): reported as CD66b; experiment (PMID 35338085)

Cell Ontology: CL:0000775
Papers: Immunosuppressive tumor-associated macrophages expressing interlukin-10 conferred poor prognosis and therapeutic vulnerability in patients with muscle-invasive bladder cancer. Journal for immunotherapy of cancer 2022 (PMID 35338085)
